eosinophil degranulation
Sus scrofa, Gene Ontology annotations

The regulated exocytosis of secretory granules containing preformed mediators such as major basic protein, eosinophil peroxidase, and eosinophil cationic protein by an eosinophil.

Identifier: GO:0043308
Synonyms: eosinophil granule exocytosis
Parent terms: is a leukocyte degranulation; part of eosinophil activation involved in immune response; part of eosinophil mediated immunity
Aspect: biological process
Evidence codes: IEA electronic annotation; ISS sequence or structural similarity

Genes annotated directly (3):
- VAMP7 (vesicle associated membrane protein 7): involved in, IEA
- FCER1A (Fc epsilon receptor Ia): involved in, IEA
- CCL3L1 (chemokine (C-C motif) ligand 3-like 1): involved in, ISS
